Organism: Homo sapiens
Source: TFLink, small- and large-scale evidence (part 3 of 5)

Targets, continued:
TNIK, DIAPH1, MXD4, RAD50, HUS1, CMTR1, PTGER3, FAM227A, MCCC1, UCHL1, NEK3, LARP4, TRAV13-1, CSNK1G1, CD82, SLC66A2, MPP2, TRPC6, HNRNPAB, OXCT1, CSRNP1, MID1, DNASE1L1, SYT4, TIMM9,
IL10RB, ARPIN-AP3S2, RTL8A, NPRL3, MRPS18B, ASB3, TLE6, TXNL4A, ZNF253, MFSD2A, TM6SF1, RPL21, ZNF77, PEX12, PHC3, NYNRIN, SLITRK3, HDAC1, GIT1, CCDC138, CSF3R, XPO5, RCN2, STARD3NL, KHDRBS3,
MIR9-1HG, PPP1R26, TRAPPC14, SELENBP1, GEMIN6, TATDN3, SEMA3A, ACAA2, RGS6, KLHL1, SGCZ, AHRR, CCDC183, PRR22, C11orf65, KCTD12, ZNF124, GPR19, GPAA1, SLC25A30, DHX30, KCNT1, CDK11A, SLC25A18, RADX,
NIPAL1, NANOS3, L3HYPDH, CDR2, PCDHB8, ZFYVE16, MIS18BP1, SRSF3, CUL9, PIK3R6, SUSD6, ARF4, SLC36A4, ST6GALNAC6, LDLRAD3, SOX1, TCN2, OSER1, OR5M8, SBDS, DNAH10OS, GRAP2, ODAM, NCK2, TCEA3,
BDNF, JMJD6, DLGAP4, FCER1G, CELA2A, SHLD1, PXDC1, PSMB8, RTP3, POLR1G, GOLGA8M, BRINP2, DPP7, FLYWCH2, TDH, ANKFY1, ZNF630, MAP1A, LHB, UTP6, ATG4A, PHETA1, TMEM209, C1orf53, NOB1,
PTGS1, MGAT2, REEP4, HMCN1, VPS37D, MT-ND2, CDC50B, SLC16A12, LYPD3, WRNIP1, IFT74, ESRRG, RPL36, GPALPP1, SPTA1, CRY1, GREB1L, TPX2, HOXD13, DYNC1I1, TPGS1, PTER, NECAB3, RXFP4, QRFP,
EPHX4, IFI6, ITPR1, DNAAF8, EXPH5, GLCE, CHST13, ATP6V0E2, UBAC1, TMEM258, NFYA, ASPHD2, SERPINB5, MIER2, PDCL, GAP43, JAKMIP2, SCARB2, GNE, BRD3, LMNTD1, OTC, MRPS18C, LRRN1, AGO3,
TMPRSS13, POLI, OR52I2, CCNG1, LRRC34, FAM180B, PSKH2, SNRNP200, SNTG2, ERLEC1, SPMIP5, TPK1, MRPS14, AMIGO2, LY6G5C, PPP4C, CCT6A, ACKR4, MYO5A, PRR13, ATP2C1, ALKAL2, GPER1, VWCE, ZYG11A,
DDX39A, TRAP1, PTDSS1, TRAJ23, FBXO34, TMEM127, SPIN2B, NOC3L, SLC9A5, TRAJ20, KPNA1, SRC, IQUB, PIK3C2A, CLDN20, ZNF384, KAZN, TMED7, AZGP1, KIAA0753, SNW1, LCA5, YEATS2, ERMARD, DMAC2L,
LONRF1, SLC30A6, SLC12A2, UTP25, PNRC2, NUP93, CASC3, KRT72, RER1, PEDS1, HK1, DRAXIN, CDKN3, NEIL3, LY6D, ADCY1, CYP2C18, DDX19A, MYOM3, ERMP1, ENOX2, ABCA9, URB1, ZNF517, LTBR,
ZNF540, MMP27, STXBP6, ZNF704, LTBP1, RPN1, TMEM229B, TNFRSF9, IFNAR1, ARHGAP28, ACSL5, NPAT, PLD3, PRSS56, SDAD1, ZNF703, DSE, SPON2, KRCC1, COPB2, BRAP, DPF1, CFAP57, ATL1, UXT,
OBSCN-AS1, SEPTIN8, WDFY3, HBS1L, ANKS6, CDK16, KAT14, WWP1, LTAP1, RALGPS1, CLINT1, ATP2B2, FXYD6, MED22, RFXANK, MIB2, MFAP3L, ATRN, ZNF841, PPTC7, PYROXD1, LOC100505841, CLIC3, LSM2, TRPC4AP,
KLK15, C10orf71, MMACHC, ZNF710, FRMPD2, OR8B2, GPR141, PLEKHG4, SPATA20, LRP2BP, CYP46A1, SPICE1, TPCN1, CCDC8, C3orf85, ANO7, CNGB3, YBX2, IFITM2, CD3D, CSGALNACT2, KCNC3, IL2, TEX38, RALBP1,
DOP1B, SNRK, LTF, PPP1R13L, HNRNPA2B1, ANXA3, EFR3B, SIRT2, CARS1, PHPT1, FRA10AC1, ADH5, PRKCG, SS18, IRS1, HMCES, TSR2, ZBTB16, SUN1, ZHX1, RPL28, CEP295, NABP2, KIF3C, PAGE2B,
CD70, SF3A2, ZFP36L2, TRPV3, LYL1, TMBIM1, WTAP, PDK2, OCM, SLA2, NUDCD3, PSMC3, CSNK2A1, THSD8, USP5, SYN2, ANXA6, UNG, ABHD17C, C1orf21, TMEM167A, FNBP1, YTHDC1, RPIA, UBL5,
KPNA4, AVPR1A, HAT1, VPS4A, UBE2H, SCTR, KCNH2, GFI1, UGT1A3, LCTL, ZNF416, SERINC5, GTF2H4, TSKU, GSTCD, ZDHHC22, YEATS4, EDEM3, DLG1, ARVCF, PQBP1, SGSM1, ASCL2, CFD, AFF3,
PSORS1C2, CLDND1, OR6P1, RNF6, CXorf38, POP1, SMC2, INPP5A, INIP, ZNF335, EIF2AK2, OR11L1, RNF215, ZPBP, ATF5, SLC46A1, INTS8, SLC2A8, MMP24, HS3ST3B1, DNAH7, GRIN2D, COLGALT2, ADAD1, CDKL5,
HECA, NHLRC3, CLIC1, ATP1B3, JHY, PYCR2, GRIN1, NHERF1, COL7A1, TMEM225B, OGFRL1, BARHL1, KLHL36, MCRS1, OR2V1, WDTC1, WDR4, CHL1, MT3, BAHD1, TVP23A, KIF23, IHH, AEBP1, MEIOC,
MYH9, PGLYRP2, HDAC4, SHPRH, KBTBD11, CASP3, MYMK, SELENON, SLC16A9, THAP6, ASPHD1, HNRNPLL, HIPK2, LEMD3, NXPE2, FOXI2, HAL, RSPO4, GSR, C8orf33, RPL36A-HNRNPH2, DIXDC1, REEP1, SLC45A2, APOL2,
AMD1, SLAIN2, MAIP1, EFNA4, FSCB, ZNF736, TBX15, MLEC, CA6, NPR3, CAB39L, PCM1, LCORL, AMDHD1, CASK, GHDC, N4BP2L1, ZSCAN5A, TACR1, CLMN, ATP5MJ, FOXQ1, PARVG, DDX23, FOXD1,
CRADD, ANAPC10, PARP1, NUCLEOLIN, TMEM217, PSAT1, ELK4, SLC2A1, UBL7, BRD10, RAB22A, ARL4C, NAXE, TINF2, BORCS8, CEP85L, CCDC39, RPL30, IGLV10-54, CISD1, OSBPL10, ACCSL, TRAC, FEM1A, TCF25,
PHAF1, C19orf81, TACC3, TDRKH, SLC35A2, ALDH1A1, CD68, YPEL4, GORAB, SH2B3, TMTC2, FAM229B, CES3, BTBD10, TMEM14B, NT5DC2, LHX6, RNF227, IFT57, LMX1B, SLF1, TNFRSF11A, MCHR1, ADGRA3, PLEKHM2,
MBLAC1, CEBPE, EFHC1, RAB10, PGBDF, MUL1, CCDC63, LTN1, SLC5A2, CALML4, TMIGD2, PPP2R3C, ZNF79, IL1RAPL2, ASB15, OR51B6, LZTS1, AHCTF1, CYB5D1, PDE6D, ZFAND4, FNTA, SELENOI, GSTK1, HKDC1,
CCDC40, WASHC4, SERPINA5, CLIP2, CCNB2, AP1B1, TMPO, FTMT, SLC2A6, IL15RA, LZTS3, PDIA6, MTMR3, CSTF2, SP8, CEP76, ARPIN, MYOD1, IGLV3-22, METTL9, SAP30BP, SH3D19, BTD, CDK14, FAM174B,
OLFM3, UBQLN1, ALDH2, CCL4L1, PELI1, NHP2, GBF1, BCL9L, LOXL2, ZNF397, LMNTD2, LPGAT1, IL13, ZNF316, PPP4R2, NELFE, DPP3, TMPRSS9, FDPS, ZNHIT2, BST1, GNG8, AMMECR1, CCDC140, LRRC9,
EXD1, TMX2, SLC25A20, POGLUT3, CLK2, AFMID, ITIH1, FAM161B, CEPT1, MTERF1, LHPP, PPP2R5A, PHYH, TMEM63B, S100A4, SLC25A28, EIF5A, GHR, ARHGEF10L, DNAJC19, CAPN10, TRPV2, KCNAB1, KCNQ1, MAGOH,
PRR18, HDGFL1, HOXB5, SEMA6C, C17orf58, HMCN2, NUP85, RILPL2, RBM48, CLNK, CYP7B1, PITPNC1, TOP2B, DPF2, EVI2B, UQCRC2, ATP5MF-PTCD1, EYA3, GLS, ALPK1, GARIN4, MRPL53, CEP126, C5orf15, MZT2A,
ALG14, LAMTOR5, AURKAIP1, ASPA, BARX2, CANX, MARCHF3, PAIP1, LAMA5, STARD10, ERGIC3, REELD1, RAB7B, FSIP2, UTY, SKIC8, ZNF420, OR13F1, AK1, TGFA, PRLHR, C12orf56, ENTPD6, MTMR2, METTL26,
MTRES1, SLITRK6, WDR62, CDH7, METTL1, CRIPTO, SMIM31, TRMT10B, ANGPTL3, LY6E, TRPM2, TAFA5, KLHDC3, C1QTNF5, EMSY, GDPD3, SV2C, FSTL1, TRGJP2, CDK13, CCNT2, LRFN5, CPSF2, CD3E, NQO2,
ZNF763, MRPL1, CEP63, SEC13, ZNF566, NTN3, RAP1B, TAF7L, C2orf81, SCGB1D4, ZNF276, UBAP1L, TRIM2, ANKRD31, CABP4, CAPG, PJA2, CPAP, EEF1AKMT4-ECE2, TCN1, CHMP5, CDH13, DCLRE1B, SLC6A8, TBL2,
DRC12, MAT2B, THNSL1, CALHM2, ZNF449, UQCRC1, SENP3, SAA1, ZFHX3, TNFSF12, SAMD12, FGF5, RARS2, ANKRD18B, SGMS2, SLITRK5, STC1, H2AZ1, USP2, HTR1A, VGLL1, PNMA8B, SEC11C, NDRG1, GADD45A,
ARHGEF6, TNFSF15, VTCN1, PDZD7, HINFP, CHPF2, BPIFA1, TRIM7, MPPE1, PHGR1, CALY, TKTL1, HSPA1L, ABRA, MYO16, PTCH2, HSD3B7, BNIP3L, POT1, LITAF, EML2, STX4, SLC30A2, FGF18, MTHFD2L,
TM4SF18, C20orf173, SPTY2D1, ADAMTSL1, RAB2B, STN1, NPTX1, MICOS10-NBL1, HMGN3, DIRAS1, MTSS1, CYSTM1, RABGAP1L, ADAMTS10, MRPL44, EXTL1, CDK9, SHOC1, GART, PSMA7, NDC1, ZPLD1, CDS2, SEMA4F, GGCX,
SLC25A34, PDCD7, SLC12A9, TBCK, VCAN, AANAT, N4BP1, MNMIP1, DAZAP1, PUM2, UNC45A, HPSE2, EGLN3, GNPAT, PHGDH, MRPS7, FCAMR, SMCHD1, GDF10, SREBF2, MELK, JPH2, RBM25, GOLGA8B, RAB3C,
YAE1, AMMECR1L, TPO, GDF3, FAM50A, CABLES1, IFTAP, PLEC, APBB2, CPTP, OCC1, TENT5A, SRRT, CHTOP, RPS26, RAD1, DSCR8, CCDC70, MCUB, KCNIP2, CLPP, MST1, AIMP2, ZNF26, ITPA,
RANBP1, CLCC1, PIP4K2C, XDH, SIPA1L2, SLBP, ATF6B, USP43, ELF2, TTLL9, GNL3, GALNT16, INKA1, SEC61G, CHIA, C11orf91, VEGFB, THEM5, FGFR1, KCNK12, TRBJ1-6, H2AC21, C14orf93, DDX19B, SDSL,
DHRS7B, ARHGEF40, SASS6, BCAP31, NLRP6, B3GALNT2, ANP32D, CSF2, AOPEP, RGPD8, GPR161, THOP1, NCAPG, CD59, TP53BP2, ERAL1, GPR148, THOC3, ZNF536, SYT17, C5orf34, STX10, SARDH, DIRC1, RAD18,
SPRYD3, RAB40B, TPMT, BARHL2, RAB5IF, NRIP1, WDR31, CCL3L1, TTC6, TMEM87B, C10orf55, PRLH, MAP2K6, PAQR8, TRBV9, NES, GPANK1, TMEM260, FOXRED1, LAMTOR4, SLC16A11, ZWILCH, PRDM5, C1QC, CD22,
CNKSR2, MMP10, TAF10, CD55, PCDHGA12, RNASE11, SHB, PGAP1, RXFP1, ZNF275, CCNI, RAB17, TFDP2, TTLL3, OLFML2A, ZNF10, STEEP1, SMAD5, CREBRF, SLC30A8, CD300LB, CTNNA2, CHMP4A, TLN1, MRPL34,
GTF3C2, NAIF1, FNDC1, SOX11, GPN3, PRORP, AMER3, AMY2B, PDCD5, EEF1D, NOMO1, MAP1LC3B2, PRSS8, VPS33A, OR51B5, SPG7, SAMD14, PYROXD2, CNBP, AKAP6, TBCB, TMEM184C, PSME4, RPL22L1, LRRFIP1,
NFE2L3, ANKRD39, FSD1L, CCDC62, GIPC1, NRN1L, NAP1L4, TBC1D22B, MAMLD1, WNT8A, PLEKHH1, ZNF529, SLC27A5, PIH1D2, ZNF251, ITPRID2, SLC7A1, KIF1B, PRKD3, NCOA4, KCNMB1, HMGXB4, TNFRSF19, PON3, MEAK7,
ASRGL1, H6PD, FIZ1, TMED4, IQGAP3, OR2M5, DBNDD2, ZNF461, SCRG1, RASGEF1B, PFDN6, ING3, ALDH16A1, WWC1, TAPT1, RPS27, TMEM132E, THAP12, HES2, IL11RA, ASCC3, ITGB1BP2, AKNA, FASTKD1, ZNF608,
UNK, TICAM2, C10orf53, ORMDL3, CARMIL2, CA9, TAGLN, HRH1, NID2, SBK1, EIF2S2, DPH6, GPN1, C7, SPIRE1, DIS3, TRBV27, UBR3, NME2, FAM234B, ADARB2, KLHL3, KRTAP5-6, TRIM71, FKBP5,
PARD3, NETO2, AGK, RYR3, MPPED2, PCOLCE, SELL, TMEM123, POLK, TLK1, HEATR5A, TWF1, PRKD2, NAP1L1, RPS8, ZNF496, CD34, ZCCHC14, OR52A1, CHRNA5, PUS10, PLPP3, SLC6A11, ERICH6B, FOXP2,
RMDN3, PSMD7, FRMD8, CAVIN3, CALML5, DCSTAMP, TLCD4, SHC4, MORF4L1, TRIM38, PRKAR2B, MEF2D, CASP8, SCMH1, TMEM114, FTSJ3, GNL2, MAB21L2, TIMM10, WRAP73, VAPB, RGS19, NLGN4Y, SIRAL2, ORMDL2,
AXL, NEURL3, IL33R, SCAF1, CYB5R4, RAVER1, PRR14, SRFBP1, B4GALT3, GPR22, ARHGAP15, ZNF493, PTGES, GBA1, RIMBP3, TMEM165, NOCT, EPCAM, BEST3, DDIT3, TMEM212, TRBJ2-6, ZNF213, NEUROD1, ADAP1,
ANAPC16, DHX9, ANTXRL, TTYH3, RPRM, RPA1, URM1, ISM2, EBF2, LINC02914, SMIM5, ANKRA2, SELENOW, TIMM8A, SPNS1, KANK1, PDPK1, SNX25, NRP2, ZNF430, CELA2B, OR9G1, RPL39, HAUS2, ADRB3,
CLEC2B, GMPPA, MYH10, TMEM94, ERLIN2, UBAP1, TRIM9, SACK1G, PALS1, CGREF1, AFG3L2, AKNAD1, DNAJC2, ZFP30, C10orf143, MGAM, CCDC192, BCLAF1, NAPRT, SYTL3, MDK, OSBPL1A, CRYBB2, CHLSN, UBR7,
CDCP1, FAM135A, ZNF853, ANKRD40CL, SLC1A1, RALGAPB, YLPM1, OR6S1, BOC, COA4, LNPK, LMO7, RO60, SLC6A6, NCOA1, EPS15, GUCY2C, ABCA2, GTF2B, MAPK13, TCF7L2, EPC2, PTPRJ, NXNL2, TTLL12,
PSEN1, AP3M1, NDUFC1, PLEKHF2, BRD9, SORBS3, BZW1, WNT7B, ITGB3BP, RBM24, OR7A17, CFAP97D2, TMEM141, NASP, ZFP57, CXCL8, RTKN, TBCC, H2BC3, CYB5R2, DRC8, ORC4, DUSP12, LLGL1, RBM15,
SUV39H1, PRKCH, HP1BP3, TRMT13, CDK18, PADI3, LTBP3, MMP25, OR10T2, LSG1, CLASP2, RELA, SLC17A3, AREG, SH2D3A, DDX39B, EPB42, ARID3A, NDUFB7, PRB2, CDK2AP2, PPP6R2, NT5DC4, ZNF837, GGNBP2,
ADGRE5, HLF, ALKAL1, TTYH2, SEC14L3, GRAMD1C, BBIP1, PAK1, RAMP2, FRAT1, F11R, FBXO8, KITLG, TTLL5, RTL3, PCDH12, ADPRH, ARHGAP26, DNPH1, MTRR, PRMT8, ATP5IF1, HASPIN, SLC49A3, GRM4,
C5orf52, TRIM32, USP44, ISL1, ZNF737, CFAP52, TIMM29, GFY, BBS10, PSMD1, PLCL1, CEP85, TMEM143, SLC18A2, SLC22A14, KDM6A, CLCA2, SYT3, MYZAP, OPCML, H2BC15, TMPPE, TMEM106C, ANKMY2, KRT86,
PKHD1L1, FOXL2, CKAP5, KYAT3, TMEM54, DPM3, RPS6KA2, SLC17A2, AKIRIN1, TAFA2, MRPL42, TMEM74B, ASB12, TRAV8-4, DNMT3B, MYCN, CSMD2, MAPK7, SPINK1, TIMM50, USP6NL, MED30, RSPH3, ID1, BTF3,
GLTPD2, SNAPC1, ENHO, NAA25, ETFDH, PLXNA4, CEP57L1, GRIP1, CHCT1, PPHLN1, ACAP2, PCYT1B, LAYN, PDE4D, IYD, PAX8, DOCK7, GVQW1, CRACR2B, FUZ, ATP6V0A4, PPP3R1, CKAP2L, ZCCHC3, RNF212,
UIMC1, PPP1R3D, C5orf47, CLCA1, ANXA11, SLC35G2, SLC1A5, SMARCB1, METTL22, HDAC8, HSPA6, STOX1, TSLIG3A, ACOT6, PDF, WDR97, ST8SIA5, APLN, PIGR, CCDC85B, IRAK4, C1orf198, LPAR3, OGA, CCDC71L,
MAPK14, MZB1, NUDT16L1, RHOC, SRRM3, GNAI2, LINS1, DCDC2, ZFX, PPP2CB, FAM9C, SLC39A12, TMX4, ACTR8, VAPA, GRWD1, ZNHIT6, MRPL32, TMEM132B, FAM241B, H2BC18, TRPC4, CTCFL, NEUROG3, RPP38,
PHACTR4, BSG, NDFIP1, NDE1, MTF2, CROT, CNST, GAB3, CATSPERE, MTHFD2, LILRB1, UGT3A2, DEFB131B, TLR5, RND3, ARK2N, SNRPD2, C11orf24, ADAMTS7, SLC30A3, FGF21, AOC3, RBPJ, ERI3, C3AR1,
RNF19A, ODF1, HYI, STK36, PRKACA, HEBP2, ALKBH6, ZNF835, SLK, ZBTB2, GPR137B, SLC12A7, USP16, BLOC1S2, RTL6, NPAS3, ZNF562, DNAH1, TMEM164, UBXN10, RCAN2, ZNF436, ALG10B, PILRA, NAT14,
OR11A1, RCL1, KLHL5, SEC23IP, LINC02961, CEMP1, TEKTIP1, LONRF3, CDH8, CDIPT, DSC1, MAP2K5, COL4A4, H2AX, DTX1, RBBP6, PSMC6, NOTUM, RPS11, F9, TRRAP, BTBD6, APOBR, NSMCE2, PHLPP2,
PCSK2, TASL, FARP1, PRPS1L1, ZNF23, VPS13D, SVOPL, MAT1A, TRAPPC8, PCGF3, KCNC1, BICD1, KLK10, HRG, CENPP, UBXN11, PURG, DENND4B, LAG3, TRUB2, APEH, RPL14, OIT3, CYP4X1, SACK1D,
PHF24, CTSF, ISOC1, RNF149, PRADC1, EXD3, POM121L2, SUPT6H, CCNK, CDC42EP4, GID8, RYBP, SYPL1, EFCAB11, SPRR2F, SOX6, FAT1, TRIM59, NME9, SYNPO2L, LRP3, LSR, ZNF34, GNS, SHLD3,
LYPLA2, ZNF141, USP31, KRT10-AS1, ARL5C, LRRC75A, GDPD4, GPRC5B, SHROOM2, CHD3, MTARC2, CFAP54, TIMM22, INSIG2, DGKE, KIF2A, LIPI, FCRL5, PRKAR2A, ZFP64, MAS1, HMGA1, POLR1F, GOSR1, MZF1,
PPARG, EPHX3, USP36, SERPINI2, POMGNT1, VPS28, MYMX, SGK1, MAF, CCR10, SYNGR3, HBQ1, FABP4, SLC38A8, CD93, PIWIL3, PLN, SPATA22, SNUPN, STIM2, RETNLB, EPS8, ABCC9, TOMM70, SMG5,
VPS54, WWOX, SRSF9, TCEANC, MVB12A, ZIC3, ARSJ, IGF2BP1, ZBTB9, FSIP1, PRKCA, RAB41, CMC4, MYADM, DTX3, GRB7, B3GNT3, NEK5, COLEC11, C1RL, GRM6, TRMT1L, DGLUCY, TEX15, PATL1,
CELF1, RPL19, CLEC4D, PRUNE2, DOK1, FXR2, PTPN5, ABHD17B, PLVAP, ESPL1, ARMH3, MT1A, TIMM23B, THAP10, RPRD2, RNF112, C4orf17, ENO2, SEPTIN6, GTF2H3, ZNF746, XRN1, IRAK3, TADA3, ADAMTSL4,
FUOM, MAP3K2, IGLV3-27, RBM19, TTC9C, IMPACT, ANKS1A, GNL1, KCNB2, SAT1, RPRML, CFAP206, FHL3, ENAM, FIGNL1, FGFR4, THSD7A, LRGUK, BTG1, HRC, TFCP2L1, MAGI2, CNPY3, TMX3, EEA1,
TMEM239, PPEF2, ZNF20, ENG, SERBP1, TENM4, ELAPOR2, CAAP1, AGBL4, ANKRD53, FASTK, PER1, USF2, ACBD7, FER, ERG28, PHF11, NEXN, ANO4, SEZ6, PLIN4, ARID4B, BTN1A1, TNC, EIF2S3,
B3GNT5, MEI1, UBP1, KDELR1, OR2AG2, CELA3A, KCNH3, MYL6B, HMGN4, ARID1A, WDR46, KERA, ANKRD18A, SULT2A1, BPGM, PNPLA7, PSMG2, WASHC3, NKRF, TMEFF1, TCAP, CNOT6, GPR183, ZNF233, IRF2BP1,
CLEC1B, LAD1, ACER2, CARD11, C2orf69, DIAPH2, OLR1, CAVIN2, BRD1, LONP1, PTPRS, TUBB2A, CD99L2, DNAJC28, CARD8, PAICS, NLGN2, ASB13, TTLL10, GAL3ST3, INTS6, WDR87, MTARC1, ZMYM6, TMEM186,
CFAP119, PEX14, DISP3, GPRC5A, UTP14A, C3orf86P, PDRG1, ZFP82, ZNF789, CATSPERG, WNK2, COX4I1, ARF1, FAR2, AGBL3, GNG11, KIF1A, VIPAS39, MAP7D1, TNFSF13B, SPATA6, ZNF33B, CPB1, PSMG3, NOD2,
ACSF3, NRL, RBM45, LIPF, GLT8D2, MPHOSPH6, SLC2A2, SENP2, ETS1, RNF181, ZNF282, PPT1, ADRB1, LHFPL3, UBR1, UQCRH, LPCAT4, SLC1A7, BRSK2, TMCC3, MPC1, DMXL1, CACNA1A, SLC26A8, PI16,
TOPBP1, ACVR1C, GABPA, ATP13A2, HSD17B6, SPA17, TBL3, TRA2B, KRT7, GPATCH3, ATP6V0A1, GATAD1, HNRNPF, PKD1L1, GPX1, TEF, DNAJC25-GNG10, NAGA, RAMP3, LETM2, MYO5C, RPL7A, GDI1, OLFM4, TMA16,
COG2, SLC25A14, SLC34A1, MIPOL1, TNFAIP1, DHX37, GTF2A2, EID1, SLCO4C1, MBD3L1, KIAA1614, EPHA5, WDR12, PLOD2, MMADHC, GFPT2, TM9SF2, GPATCH2L, PEAK1, RPS6KA5, ASPSCR1, B4GALT6, CACNB2, CLDN7, METTL23,
FST, NTHL1, PLA2G4B, NKX1-1, CCDC18, FGF4, NR5A1, STX3, GBP5, SATB1, CPA3, USP20, USP4, HPS6, FAM20B, ARFGAP3, ING2, SACK1E, IL27RA, CENPS, CD1E, PDIA5, CRYL1, KCNAB2, RPS21,
CEP164, BRI3BP, GLB1L, TRIM17, KIF17, WDR5B, UBE2O, HOXD3, AP1S2, CCDC150, SLA, FAM168B, BATF3, ZBTB21, TMEM50A, CDK11B, RIPOR2, MED25, CHAF1B, STOX2, ZBTB26, PCGF2, TUBA1A, AFF1, OSR1,
GNRH2, SUMO3, PREX1, FDCSP, TMEM263, TMEM140, MARK1, VPS11, WASF2, STIL, NDUFA3, MIEN1, APOC4, SEMA3G, ADAMTS6, ZNF600, AMY2A, NUDT17, ABCA3, CSNK1A1, TLCD2, CNTF, GLRA3, KRAS, ACACB,
KIF18A, TRIM45, DHDH, TRIP12, RASSF1, STEAP1B, CTSL, GUCY2D, BDH2, TREML2, RHNO1, IGHD3-10, DRC10, SOAT1, ANKLE2, L3MBTL2, POU5F1B, XTBD1, SLC29A3, TP63, ZNF234, ZNF593, ACTA2, PRR5-ARHGAP8, DEDD2,
SLC39A7, H2AC18, INTS11, SGTA, C16orf46, CNKSR1, LRRC10B, COX16, SSBP1, C1QTNF2, CNNM2, LYSMD1, SLC27A1, LTB4R, RFX7, FBN3, RNF130, TAFA3, NPW, ELL3, ANKRD37, THUMPD1, SPACA4, KCNG3, RNPEPL1,
LYPLAL1, ICOS, DCTN4, ACSS2, BTBD17, PPP6C, EPPK1, CMSS1, GIMAP5, MTMR10, DDIT4, AGAP3, USP48, ATL3, PPIP5K2, CDHR4, CCL13, MTBP, CAPRIN2, EIF2S1, AP1AR, FAM222B, CHID1, SHH, MRPL19,
GZMB, RB1CC1, LAMP5, NDUFC2-KCTD14, C21orf91, APLP1, TRIM28, AAR2, YIPF1, CITED1, SLC30A4, ERO1A, ZBTB7B, HMGN5, CPNE3, TACC1, SPCS2, TIGD4, SLC41A3, SDE2, XG, NDUFA7, APEX1, GDNF, CALM2,
XKR4, FN1, CCDC167, SEZ6L, C2CD5, ZBTB14, TBCCD1, SHANK3, INTS9, RASSF6, EYA1, MAP3K4, ZFYVE27, CNMD, TMEM202, STEAP2, FAM133B, TRIM39, HACD3, IFITM1, PSMA8, NME3, ZBTB7C, PGPEP1L, TMEM223,
PPCS, KCNA2, SULT6B1, TWSG1, PRDX3, AUTS2, HSPA8, GNB1, POU3F4, STAG3, WDR45B, ZNF202, CFAP20, LSM11, RBPJL, CSDE1, SNRPC, MAFB, SPEN, KRT2, ZNF512B, BSX, SLFN12, SDC4, UBA3,
HOXC10, LIN9, AK7, GLP2R, ACYP1, GOLM1, VANGL2, ASF1B, PPP1CB, APOL1, COA5, L3MBTL1, DTNA, OR2W3, ABCF2, PGS1, GNAZ, HSD17B4, GPR156, EED, INSRR, ALX1, RASSF9, PATL2, ANGEL2,
PRDM10, COCH, SGPP2, USP22, DFFA, POLDIP2, H1-4, GOLPH3L, HMGCL, FLT4, TMEM64, NR2C2AP, B9D2, ZNF514, SARM1, STX16, CGGBP1, RASAL1, SNRPB2, LIMCH1, SSTR3, VPS53, VPS13A, OTUD6B, ZNF625-ZNF20,
FBXO28, IGHV4-28, TRIP4, DENND1C, ADGRE3, PTPN21, TNNI3, AURKA, UBE2D4, SNAI2, FAM91A1, NFAM1, ZC4H2, WRN, YAF2, CYP51A1, EPHB3, SART1, TGFB3, ZNF227, UBE4B, SMIM3, KCNAB3, OOSP2, BCL6,
GUCY1A2, EPM2A, CDKN2AIP, ICAM5, AFAP1L2, IL1RAP, INA, CAMTA1, IGLV6-57, HSPBP1, SPRR2E, LEFTY2, ZNF333, ZNF484, MOB3C, TSTD1, IFNA7, ST3GAL5, OLFML2B, MALL, FBXO42, IRAG1, FAM78B, ARHGEF28, NPY2R,
RAX2, MT-ND6, MBOAT7, TMPRSS11F, DOCK11, BUB1B, SMUG1, CRABP2, STK17A, BEND5, FGFR2, CHM, WLS, CLCN7, TRAJ29, PRDM15, PDGFD, SLC22A31, DIP2C, CD2BP2, PRPH2, CAMK2B, ISL2, NKAIN4, PTP4A1,
TRBV6-5, FAM217B, ZNF445, PLEK, LDHD, RABGEF1, SBF1, PIGN, CDC7, TESK1, CTH, MSL1, KNSTRN, FGF11, NFIX, H1-0, CNOT1, POLR2K, MARF1, ARNT, FASTKD4, TMEM254, MR1, RUNX1T1, EXOSC2,
CEP72, GORASP1, BANP, TBC1D10C, TCP10L, POLR2B, PSTK, SNX8, WDHD1, ADGRF3, STK32A, PPP1R1C, PRRX1, RNF180, C2CD2, STX16-NPEPL1, CMTM2, TDRD9, TENT2, RFC4, PARP6, DCP1B, VSIG10L, SIRAL1, MED18,
NUDT9, HIP1R, RAB33B, NEURL4, ZNF277, GPBP1L1, COL6A2, SSPN, TYSND1, LASP1, APEX2, CXorf65, LCMT2, TMEM203, MSMP, SERGEF, HHLA2, POLR3B, ZNF229, ATP1B4, KIFBP, RPL22, B3GALT2, C18orf54, GLIPR2,
HPS5, IL4R, MPST, IFNA1, PTCD3, OTOA, FAM53C, IQGAP1, F2RL1, CTSG, CLDN14, ALDH9A1, GPATCH11, EHMT2, CDC14B, TAF13, IL2RB, CCDC87, FBXO36, LBX2, EPHA6, SPX, DTHD1, NEDD4, NUS1,
SUMO2, RPL27, CTDNEP1, CEP97, SPACA5, TMEM243, PHKA2, PKNOX2, SLC4A8, TRPM4, ATG3, F10, SFXN3, NANS, TMEM53, FAM114A1, ZNF816, ZNF718, IRF2BPL, ZFP91-CNTF, GPKOW, SLC36A2, ODF2L, KDM4D, NUP210,
MTMR4, PSMD14, SZRD1, ESF1, NAA50, ZNF354C, RERE, NUP205, SLC44A3, SAMSN1, RABGGTA, ZNF274, EMC9, CCDC117, SIRT3, PDE3A, ZMAT3, ZKSCAN8, TIMMDC1, DAB1, NR3C1, CFAP77, CSF2RB, GSDME, PDE6B,
GNAT1, TMEM44, PDE4DIP, NMD3, SUGCT, TRIP6, BMX, WNT7A, FGF2, BLVRA, SBF2, SMARCA5, ITGA3, KLF5, PELP1, COL5A1, KCNA3, DTNB, SSB, ORAI1, DCAF4L1, PCLAF, CCDC160, ALG13, SVIP,
TRMO, SQOR, INO80D, UBE2Z, FANCI, ZHX1-C8orf76, MED11, CYB5R3, SLX4, ZNF280C, ZCCHC2, TREX2, CACNA1G, UPRT, MAPK12, HEATR4, LYVE1, VAMP8, CTBP1, RHPN1, ZNF134, C4orf36, GABRG3, SLC2A13, TUBA1B,
TIMM44, SNX7, TOMM40L, TMEM121, CEP295NL, TCIM, GAB1, GPR101, ACADVL, FGD3, PACSIN2, CCDC80, LETMD1, OTX1, PKP3, SLC39A5, SPTBN4, HAS3, PHRF1, DYSF, GALNT12, VPS35L, BCAR3, ROR1, ST6GAL1,
ACOT11, PAEP, VWA1, UQCC1, GNG7, CAMK1G, PDIA3, GJB2, PRKCE, RPTOR, ADGRF5, BCL7C, ZNF740, IFT80, SRP54, CAMLG, NECTIN2, METTL21A, IFNGR2, TRIM6, CHN1, HNRNPCL1, TBC1D9B, PMM2, TDRD15,
SLC13A1, GNAI1, NMRK2, RNF151, VIPR2, TRDV1, FKRP, ATP12A, UNC13A, ZNF594, COMMD9, SEC22B, CARS2, DDR2, EIF1B, KRT16, TMEM106B, WFDC1, STOM, CHMP2A, ERN2, MYB, ZNF836, C1orf116, CNGA4,
ZDHHC20, KRT80, GDF2, TAF8, DIPK1B, PYGO1, ZNF280B, GTF3C5, FOXA2, ASCL1, GSE1, REX1BD, IRGQ, ASB5, PDLIM4, ABI3, BRMS1, MOB3B, UBQLN2, FBXL7, WDR55, TEDC2, SH2D6, HTT, PTAR1,
DDX21, LOC112694756, FHIP1B, KCNQ2, CYGB, JAZF1, NSUN6, FOXA1, NAB1, ZFPL1, STUB1, VMA12, DUSP8, SIX2, PPIE, IKZF2, LCN6, SMARCC1, EPN3, KMT2E, THBD, TRIM65, KCNMB3, GALNT1, GLOD4,
POLR1D, RSPO1, SIGLEC8, KCNK18, NUSAP1, WAC, P2RY1, RNF145, HAMP, PARD3B, ZNF707, DIP2B, DIO3, BTBD19, ADTRP, PGP, MBD4, IL22RA1, ESPN, ZFYVE21, HMGA2, NMU, SPATS2L, SECISBP2L, NDFIP2,
CLSTN3, RYR2, COXFA4L3, AFF4, CCDC85A, SLC51B, CMBL, PANK4, PDE6C, OGG1, IL18R1, NKX2-6, CLDN2, GYS2, WNT3, GTF2H2C, AARS2, SEC31B, BAMBI, ZDHHC23, HAGHL, RABGGTB, HCLS1, ENDOG, GRIA1,
ARHGEF17, ZNHIT1, ZNF45, P2RX2, CTXN2, RPS10-NUDT3, TAGAP, INSC, SLC45A1, PIP4P1, MED10, UROC1, DNAJA3, RPS13, OSBPL7, SUGP1, DLL4, IGHV1OR21-1, ANKS3, SYT12, NDOR1, STX12, IVNS1ABP, HBP1, BRAF,
SEPTIN1, MECP2, CCNJ, BLOC1S5, PODXL2, VGF, CXorf58, RBM14, CXCR5, RPS6KA1, HES5, CILK1, KLRC3, DDOST, SMDT1, SEMA5B, ZBBX, CLDN23, SOWAHB, CPEB2, HERC3, PRICKLE3, SHFL, TSPAN3, FGR,
ITGB7, SLCO4A1, PDGFRA, SDF2, COG4, OR1E2, TFIP11, SLC25A19, SLC6A12, CDH18, NOL10, HDGF, IFNGR1, BPTF, KLHDC2, NEK8, TENT4B, FRAT2, SYSRN, BFAR, UCK1, SCP2, TAF12, TNFRSF10A, LRTOMT,
PRUNE1, CHMP1A, LRRC43, TSEN54, ACOT8, H1-3, MUS81, MRPL30, LIPE, IER3, SCN7A, C22orf46P, HIVEP1, POMZP3, OLFM2, CWC25, GMPR, RIGI, PPIB, SLC45A4, FOXJ2, RUFY1, NPC2, RNF10, CAPN8,
LY6G6F, ALDH1L2, METTL18, LRP1, SLC3A2, DCXR, ZNF711, SLC7A6OS, OR2A12, PRPF6, ZNF598, TPPP3, CRACR2A, PLB1, EFS, VTN, MTURN, ASH1L, ABCC4, RNF168, MSL3, TBC1D23, PGAP4, ITIH2, EIF4G1,
GFRA2, NEGR1, ZNF700, DEPDC5, FERMT2, MORN2, DYNLRB2, POC5, SNRNP25, RPL38, KHDC1, IRX3, OPA3, BPIFB3, KIF19, PDGFB, MRPL45, AP1M1, ISCA1, SNF8, NOL9, SLC66A1LP, MS4A6A, IGBP1, MAP3K19,
PRPF18, TRAM1, TXNRD2, QNG1, KLF3, PRICKLE4, CXADR, GTF3C3, CSNK2A2IP, LMF1, PAH, MBD5, PDE1C, RSPH4A, PROC, RPS6KA3, NUDT12, FRS2, RAC3, RMND5A, ZNF787, ATP7A, ABCC2, CRCT1, PDE4B,
NOP53, TXNDC17, DPP10, TAF9, POMP, KAT2A, CHIT1, MIA2, ADAMTS20, XYLB, NR1H2, ITPR3, PDZRN4, ZNF70, TRBV15, MGA, UTP3, MKLN1, NHLRC1, FOXP1, IRX1, HOMER3, GMPPB, CAPSL, IFFO2,
BUB1, EXOSC1, ATP6V1G2-DDX39B, SHANK2, AP4B1, ZNF287, SPG11, CYP4F12, SH3GL1, MSLNL, LINC03040, CAMKMT, ZNF526, RIC8A, PWWP2B, MRFAP1L1, CREB3L1, RWDD4, RPL36AL, ATRNL1, NKX6-3, ZNF226, CCP110, APH1A, AGAP2,
NDUFS2, UBE2Q2, RBM12, RBM4, COX7C, TLE7, TNS1, PRR15L, CDKN1C, UBE2D2, CDCA8, KIF16B, ITGB4, PLP2, B9D1, IGHD3-9, GCSH, CNOT8, PLEKHH2, RAB34, AZIN1, JTB, TRAJ14, ACP1, ZNF878,
MYH13, ADIPOR1, KNOP1, ZNF813, SCAMP1, KCNH6, SART3, FAM204A, SCNN1G, NCAPD2, CAMSAP3, FAAP24, GEM, TSGA10, C22orf31, SLC16A3, RPAP2, DNAJC24, PRSS48, RGMB, PLEKHB2, NOL12, ABCG4, IL5RA, DRAM1,
SLC11A2, ZNF385B, COL1A2, SREBF1, CENPM, ICE1, VPS37C, KLC1, SMR3B, TSACC, RPS15A, NOP9, CHMP1B, PAX1, MINAR1, GLIS2, OTUD7B, HECTD2, ZNF462, FAM228B, PPL, GKN2, FADS2, RTN4R, KIF9,
NCAPH2, ZNF750, BRDT, PMPCA, MACROH2A2, AK5, GPAT3, AK6, CR2, TOX2, WDR35, EBF1, NPM2, RIMS3, RRAGB, HAO1, EPHA3, SH2D2A, PCNX3, ABLIM1, SCRN3, ARHGAP45, ATP6AP1, LRBA, TMEM250,
DOLK, ITGA5, SMCR8, SCD, CDC123, ZMAT1, ETV6, TMEM200B, SMARCD2, HADH, ERCC4, EEF1AKMT4, KHK, CD79A, RAD51AP2, PHF3, EFHD2, ARTN, ID2, PCNX2, RPS3A, CYP1A1, TAF5L, WNT2B, PTPN22,
SMCO4, CMAS, CALCRL, LUC7L3, ABHD11, ZNF329, NANOS1, MAP3K10, GPC3, KCTD9, CDC50A, MOB1B, SCO2, SP6, MROH8, EFCAB14, KIDINS220, GRIN2A, RABGAP1, OR2L3, ETFA, CDIP1, ADI1, MTHFR, ZFYVE19,
ELOVL3, CCN5, UBE2W, ERP29, RUNX2, TMEM38B, NIPBL, HAUS4, CKS2, ARID3C, PUF60, GFPT1, EYA2, MEF2A, LPP, STRAP, MIGA1, HRAS, PIM2, CHEK2, CPT2, RPS15, CNN1, CIMIP6, IL23A,
TCIRG1, PRSS21, ACTRT2, DIP2A, ZC3H15, ACVR1B, VKORC1, TUT1, CXXC5, SIAH3, DUSP3, ZSCAN9, FAM78A, COBL, CSPP1, ITM2A, CD52, GNB4, ASB6, CNN3, ZNF300, TUBB4B, CLDN15, LMBR1L, VAX2,
TOX, ZNF8, KIAA1549, LNX1, PGBD2, RALYL, PPWD1, AFAP1, NTRK2, TMEM150B, LRRC20, RILP, TMEM129, SPNS2, SMOC1, ZNF625, NATD1, PTGDR, ELF4, CYYR1, ASXL1, YME1L1, AVIL, HESX1, TTC13,
SORT1, SRSF6, TRAF6, AEN, SLC1A3, BICDL2, CST6, CMC1, GATA1, CRIP3, FYCO1, MROH1, KANSL3, SOCS5, OLIG3, F2, RNF26, HDAC5, GATA6, RAP1A, FERD3L, CLEC2D, ABI3BP, ATG7, PCDH18,
NMT1, ZSWIM3, BEST2, APPBP2, NODAL, SKP2, TRIM67, TBC1D25, CPNE4, CHCHD1, ATP8A2, ECEL1, TRMT61A, ZSCAN31, CERS5, CACNA1B, GALNTL5, ZNF587, DHX8, AQP8, IGFL2, TTC32, CATSPERZ, KRT75, CLVS2,
RGL4, GPHA2, PSMC2, CFAP100, SLC10A7, ITGA7, ANGPT1, BOD1L2, CSNK2B, REEP6, N4BP3, THEMIS, PLA2G4A, TFEC, CHRM5, PDE12, MAP1S, OR10AG1, PURB, MSI2, SYT1, PPIA, CHRNB4, CACNG2, CCDC88C,
SEC16B, PRPF8, ARHGAP4, ATXN7L3B, FOSB, BAIAP2, LEFTY1, TMT1A, ARHGAP24, CUL1, ADD2, BICRA, PYGL, RAD51C, JPH1, IL18BP, ASPH, TDG, HTR2A, MARS1, PDCD4, TIPRL, MAP7, AIRE, SLC50A1,
REXO4, RPS3, FZD7, SNRPA1, COLEC12, KAT7, ACAD11, PIK3CB, AKR1B15, CCDC71, NCR3LG1, FAM32A, KAT6A, CDHR5, MXI1, C8A, TROAP, KRTCAP3, LGALS9C, MEIG1, LAIR1, TOR1B, TF, THUMPD3, KMO,
PLLP, HOXD11, UPK3A, DDIT4L, SHISA4, KIF6, DNAJC7, TP53INP1, PRKAG2, NEDD8, AQP3, POLDIP3, IRGC, ACTR3, CRMP1, CNOT9, RPS16, TLX2, JCAD, PADI6, USP10, LMAN1, STARD9, PROB1, TUBA4B,
NONO, DBX1, FAM20C, DKK4, ANXA7, SHBG, GOLM2, TBC1D31, PLIN1, VPS13B, ITPK1, SUB1, KRTAP9-6, PRR7, RSL1D1, TMEM108, SCAMP5, PFAS, AIFM2, AFG2B, UBAC2, CD320, RCBTB2, TSPAN11, CLRN3,
LRP5L, MAP2K4, RD3L, LRRC74B, TMEM26, NEDD1, AGFG1, ACTN3, H2BC5, MT-CO2, SLC9A8, KIAA0319, RPS9, CAPRIN1, CHIC1, GNAL, DHRS12, FNDC3B, AP4S1, HSBP1, SPRR2A, ENTPD5, FBXO38, DYRK2, GPNMB,
OAZ3, TUBGCP5, OPHN1, ILDR2, PEF1, EFCC1, S100A1, CRTC2, KATNB1, DMBX1, HERC1, ARPC4-TTLL3, RCHY1, ASB18, DMRT2, LRRC23, PTAFR, SNAPC5, SLC9A3, PEX5L, TMEM80, MSR1, ZNF512, ARL6IP5, GCN1,
MED12L, HSD17B1, EMC1, KDELR3, CCDC69, HOXA2, ECT2, MAJIN, ACY1, CSTB, RSU1, EIF4A3, UTS2B, ZFAND6, CTDSPL, GLB1L3, FRMD5, THAP9, ADAMTS9, KCNJ5, FKBPL, FCMR, KCNJ2, CCNDBP1, THAP4

Transcription factor: TAL1 (TAL bHLH transcription factor 1, erythroid differentiation factor)
